microRNA set: ISG15 activating enzyme activity (GO:0019782)
Species: Homo sapiens
Database: miEAA, GO Annotations indirect mature

microRNAs (1):
hsa-miR-455-5p
